# positive regulation of peptidyl-tyrosine phosphorylation

Organism: Homo sapiens
Source: miEAA, miRPathDB GO Biological process mature

microRNAs (13):
- hsa-miR-223-3p
- hsa-miR-200c-3p
- hsa-miR-125a-5p
- hsa-miR-199a-3p
- hsa-miR-152-3p
- hsa-miR-146a-5p
- hsa-miR-451a
- hsa-miR-145-5p
- hsa-miR-125b-5p
- hsa-miR-29b-3p
- hsa-miR-205-5p
- hsa-miR-203a-3p
- hsa-miR-34a-5p
